Cell type: Merkel, large intestine
Species: Homo sapiens
Database: Human Reference Atlas ASCT+B tables
Located in: epithelium; epidermis
Organ: large intestine

Gene markers (3):
- chromogranin A
- keratin 20
- synaptophysin

Protein markers (3):
- keratin 20
- synaptophysin
- chromogranin A
